response to dexamethasone (GO:0071548)
Mus musculus, miEAA, GO Annotations indirect mature

microRNAs (24):
mmu-miR-132-3p, mmu-miR-17-5p, mmu-miR-190a-5p, mmu-miR-20a-5p, mmu-miR-26a-5p, mmu-miR-3074-2-3p, mmu-miR-329-3p, mmu-miR-344d-3p, mmu-miR-344e-3p, mmu-miR-362-3p, mmu-miR-377-3p, mmu-miR-410-3p, mmu-miR-466f-3p, mmu-miR-466i-3p, mmu-miR-466m-3p, mmu-miR-466o-3p, mmu-miR-467f, mmu-miR-5101, mmu-miR-590-3p, mmu-miR-669f-3p, mmu-miR-692, mmu-miR-712-5p, mmu-miR-743a-3p, mmu-miR-743b-3p
